GO term: proton binding
Species: Candida dubliniensis CD36
Database: Gene Ontology annotations
Description: Binding to proton.
Identifier: GO:1901691
Synonyms: hydrogen ion binding
Parent terms: is a cation binding
Aspect: molecular function
Evidence codes: IEA electronic annotation

Genes annotated directly (1):
- PMA1 (H(+)-exporting P2-type ATPase): enables, IEA
